activin receptor activity, type II
Rattus norvegicus, Gene Ontology annotations

Combining with activin to initiate a change in cell activity; upon ligand binding, binds to and catalyses the phosphorylation of a type I activin receptor.

Identifier: GO:0016362
Synonyms: type II activin receptor activity
Parent terms: is a activin receptor activity
Aspect: molecular function
Evidence codes: ISO sequence orthology

Genes annotated directly (3):
- Acvr2a (activin A receptor type 2A): enables, ISO
- Acvr2b (activin A receptor type 2B): enables, ISO
- Bmpr2 (bone morphogenetic protein receptor type 2): enables, ISO
